cerebral amyloid angiopathy
Drosophila melanogaster, Alliance of Genome Resources disease annotations

An amyloidosis where amyloid protein progressively deposits in cerebral blood vessel walls with subsequent degenerative vascular changes that usually result in spontaneous cerebral hemorrhage, ischemic lesions and progressive dementia.

Identifier: DOID:9246
Synonyms: amyloid angiopathy; Amyloidosis - cerebral; cerebral amyloid angiopathies; congophilic angiopathies; Congophilic Angiopathy; Dutch hereditary cerebral amyloid angiopathy
Parent terms: is a cerebral arterial disease; is a inherited metabolic disorder; is a amyloidosis
Child terms with annotated genes: CST3-related cerebral amyloid angiopathy (1); APP-related cerebral amyloid angiopathy (1); ITM2B-related cerebral amyloid angiopathy 1 (1); ITM2B-related cerebral amyloid angiopathy 2 (1)
Evidence codes: IEA electronic annotation

Associated genes (11):
- Appl (beta amyloid protein precursor-like): implicated via orthology, IEA based on APP (Hsa)
- Eglp1 (Entomoglyceroporin 1): marker via orthology, IEA based on AQP4 (Hsa)
- Drip (drip): marker via orthology, IEA based on AQP4 (Hsa)
- Eglp4 (Entomoglyceroporin 4): marker via orthology, IEA based on AQP4 (Hsa)
- rgn (regeneration): implicated via orthology, IEA based on OLR1 (Hsa)
- bib (big brain): marker via orthology, IEA based on AQP4 (Hsa)
- Nep2 (Neprilysin 2): marker via orthology, IEA based on MME (Hsa)
- Eglp2 (Entomoglyceroporin 2): marker via orthology, IEA based on AQP4 (Hsa)
- Nep4 (Neprilysin 4): marker via orthology, IEA based on MME (Hsa)
- CG3662 (uncharacterized protein): implicated via orthology, IEA based on ITM2B (Hsa), Itm2b (Mmu)
- Nep1 (Neprilysin 1): marker via orthology, IEA based on MME (Hsa)
